NKX6-1 (NK6 homeobox 1)
Homo sapiens, ChEA3 tissue library, osteoblast

Content: genes co-expressed with the factor in samples of this tissue

Co-expressed genes (300):
SLCO2A1, ST6GALNAC5, ZIC3, LPAR5, RP11-420K14.1, RP11-51L5.7, RPS7P9, CEP57L1P1, PCNPP4, SLC7A2, BTF3L4P3, LRRC4C, RP11-726G23.2, RP11-778J16.2, CHRM1, C3orf36, RPS6P2, SEMA3D, ZIC5, CNN2P12, RP1-90J4.3, PCDHB7, ST6GAL1, ZIC2, PCDHB6,
PFN1P9, NKAIN3, SNRPGP1, ABC7-42404400C24.1, RPL31P33, SHISA2, RP4-738P11.4, GDF10, VHLL, HMGB1P30, AC079809.2, HMGN1P36, ZFAND6P1, AL445183.1, RPS4XP10, SPINT2, AC006116.14, SYT15, MAP3K7CL, RPS4XP12, AC006987.5, RP13-228J13.6, TRIM37, RP11-14C10.2, TUBA3GP,
RP11-62E14.2, RPL7P18, CRYAA, SEPHS1P4, FGL1, RPS20P32, MTND2P30, CHCHD2P3, MMP16, TERF1, IGSF3, PLCL1, RP1-62D2.4, GGTLC5P, AF224669.3, RPS23P9, SIPA1L2, RP11-10G15.4, FHL1, CH507-42P11.1, FSHR, GAP43, LUZP2, RP11-77P16.1, RBP1,
AC024060.1, PRSS35, TRAV30, ZFPM2, RP11-403P14.1, AC104308.2, AC019206.1, RP11-603B24.1, FAT2, CTA-444M12.3, DKK2, RP11-793K1.1, CD101, XAGE2, PCDHB12, NCAM2, IGLVIVOR22-2, TET3, ALX4, ARHGAP28, PPM1E, RPL7AP28, RPL7P27, RP4-800M22.1, RP11-466F5.9,
RP11-577H5.1, AP1S3, NCOA7, SLC38A1, LRRC49, SPATA31F3, RP11-444J21.2, RP5-1053E7.3, RP11-696L21.2, RC3H2, PSPC1P1, DPRXP6, RGS5, RAC1P1, SDAD1P3, NUFIP1P1, CTC-563A5.4, PLS3, PIK3C2B, PI16, TPT1P2, TRAJ59, SNX4, SLC1A4, THBS2,
RP11-548K12.7, AGTPBP1, SRSF10P1, SGPL1, SNRPEP10, IGKV1D-8, AC053503.2, BLMH, EIF2S2P2, CTD-2525I3.8, RP11-810O3.2, RABGAP1, CBLN4, SRP68P3, CSRP2, FAM25G, AKT3, MCF2, ANXA8L1, FGF21, ATP5PBP5, AP000797.2, SLC30A10, AFF3, ADORA2A,
KIAA0040, RP11-420L9.2, RP5-1100E15.4, BEGAIN, CTA-440B3.1, RP11-731J8.1, EIF1P6, AASDHPPT, DACT2, RP13-926M18.1, RP11-439A17.5, CPE, PHACTR2, C22orf23, PABPC1P3, NPAS3, TRAF5, DGKD, DACT1, RP11-165N19.2, ZNF705A, CICP10, RP11-303G3.6, DESI2, AC092106.2,
OR56B4, AMMECR1, RP11-573G6.2, KRT18P23, DPYSL3, AMTN, PLVAP, SSC4D, RP11-468E2.6, RHOJ, KRTAP13-4, CTAGE15, MEX3B, RPS12P18, CYYR1, SOCS7, ALKAL2, GALNT10, GOLGA8O, ARHGEF7, NFIB, HEY2, PCDHB8, RP11-644F5.17, MTCYBP22,
ARHGAP42, RP11-109E12.4, RPL23AP95, WSCD2, RP11-602M11.4, RPS27P1, PTPN20CP, FYTTD1, MTND4P23, RP11-404E12.1, OGN, CTA-246H3.8, ZBTB5, MCU, DCLK1, CRNN, H3P26, MTATP6P11, CYP4X1, FTH1P27, DUSP16, HAO2, FAAH2, RP11-313E4.1, FSTL3,
GULP1, RP11-706O15.8, RPL15P21, TPT1P1, RP11-417B4.3, TAX1BP1, MISP, AC111155.1, TRBC1, RP11-19P22.6, PABPC1P7, XXBAC-BPGBPG24O18.1, NDUFB4P10, NUDT10, AC004066.2, AC019084.7, DHX36, RP11-169L17.5, LDB3, IGHV3-43, ZNF334, RP11-234N17.1, HNRNPA1P33, WNT3, AKAP1,
RP11-149F8.3, RP11-49I11.3, MTHFD1L, AGT, RP11-193E15.4, RPS4XP7, ADSS2, AC005094.2, DAP3P2, SNRPCP8, HERC2P10, RP11-258C19.4, RP11-569G9.7, RP11-46A10.6, AC011742.5, CDKN1B, LUZP4, DDX3X, UBE2CP2, IPO8, ZNF641, RAD23BP3, YTHDC2, ZNF833P, RP11-810K23.10,
RPL38P3, PCDHB18P, MSX1, RP11-91I11.1, VN1R83P, VDAC3P1, ITPR2, RP11-540B6.3, WDFY1, RP11-120B7.1, CFAP418, NANOGP8, FGF10, CDV3, RP11-563H6.1, LAMA5, HMG20A, RWDD4, KMT5B, WASF1, RP11-263I1.1, MYLK4, KIF2B, CFAP57, GEMIN8P4
